Organism: Homo sapiens
Source: miEAA, miRTarBase mature

microRNAs (75):
hsa-miR-5190, hsa-miR-603, hsa-miR-6890-3p, hsa-miR-4264, hsa-miR-3173-5p, hsa-miR-718, hsa-miR-362-3p, hsa-miR-6727-3p, hsa-miR-449b-5p, hsa-miR-891b, hsa-miR-6736-3p, hsa-miR-412-3p, hsa-miR-4505, hsa-miR-150-5p, hsa-miR-34c-5p, hsa-miR-548au-3p, hsa-miR-7150, hsa-miR-7110-3p, hsa-miR-567, hsa-miR-3155b, hsa-miR-365b-5p, hsa-miR-5011-5p, hsa-miR-92a-3p, hsa-miR-6747-3p, hsa-miR-197-3p,
hsa-miR-410-3p, hsa-miR-6787-3p, hsa-miR-8064, hsa-miR-6891-3p, hsa-miR-365a-5p, hsa-miR-26b-5p, hsa-miR-223-5p, hsa-miR-6873-3p, hsa-miR-4430, hsa-miR-449a, hsa-miR-34a-5p, hsa-miR-3199, hsa-miR-6072, hsa-miR-146b-3p, hsa-miR-4789-5p, hsa-miR-6814-5p, hsa-miR-297, hsa-miR-216a-5p, hsa-miR-1304-3p, hsa-miR-190a-3p, hsa-miR-551b-5p, hsa-miR-1285-5p, hsa-miR-8485, hsa-miR-7976, hsa-miR-4797-3p,
hsa-miR-1277-5p, hsa-miR-8052, hsa-miR-6845-3p, hsa-miR-874-3p, hsa-miR-3652, hsa-miR-4772-3p, hsa-miR-3924, hsa-miR-4722-3p, hsa-miR-4789-3p, hsa-miR-5787, hsa-miR-4279, hsa-miR-6817-3p, hsa-miR-3155a, hsa-miR-6867-5p, hsa-miR-6799-3p, hsa-miR-574-5p, hsa-miR-6754-3p, hsa-miR-329-3p, hsa-miR-6842-3p, hsa-miR-1976, hsa-miR-5580-3p, hsa-miR-3941, hsa-miR-6084, hsa-miR-484, hsa-miR-6778-3p

microRNA set: ZNF551
